microRNA set: GO0080111 dna demethylation
Species: Homo sapiens
Database: miEAA, miRWalk GO mature

microRNAs (13):
- hsa-let-7b-5p
- hsa-miR-100-5p
- hsa-miR-17-5p
- hsa-miR-185-5p
- hsa-miR-21-5p
- hsa-miR-29a-3p
- hsa-miR-29b-3p
- hsa-miR-454-3p
- hsa-miR-877-5p
- hsa-miR-92a-3p
- hsa-miR-935
- hsa-miR-98-5p
- hsa-miR-99a-5p
